Gene set: PMC4269881 F6
Species: Homo sapiens
Database: Enrichr library PFOCR Pathways 2023
Study: PMC4269881
Set type: genes read from a pathway figure of a published paper
Resource: https://pfocr.wikipathways.org/

Genes (33):
PNP2 TRAF6 TRADD BAIAP2 IKBKG TRAF5 CDC42 GAPDH-PS15 RBCK1 UBE3A POLR2E GAPDH IRAK4 METTL21A TUBA4A DTX2 ESR1 IRAK1 TRAF2 ARRB1 HMG20A TAB2 NCALD TLR4 TUBB
MYD88 SLC34A1 CD14 PNP RELA UBC TAB1 HPCAL1
